SCAF4 (Homo sapiens): relations recorded in MSigDB transcription factor motif sets

SCAF4 has its expression controlled by HNF4A; LEF1; PITX2; POU2F1; SP1.